Organism: Homo sapiens
Source: Harmonizome dataset GAD Gene-Disease Associations
Set type: disease
Association: gene-disease associations curated from genetic association studies
Measurement: genetic association by data aggregation from genome-wide association and other genetic association studies

Genes (33):
- ADAMTS9 (ADAM metallopeptidase with thrombospondin type 1 motif 9)
- BACH2 (BACH transcriptional regulator 2)
- C1QTNF6 (C1q and TNF related 6)
- CDKAL1 (CDKAL1 threonylcarbamoyladenosine tRNA methylthiotransferase)
- CDKN2A (cyclin dependent kinase inhibitor 2A)
- CDKN2B (cyclin dependent kinase inhibitor 2B)
- CLEC16A (C-type lectin domain containing 16A)
- CTSH (cathepsin H)
- ERBB3 (erb-b2 receptor tyrosine kinase 3)
- FTO (FTO alpha-ketoglutarate dependent dioxygenase)
- HHEX (hematopoietically expressed homeobox)
- HNF1B (HNF1 homeobox B)
- IDE (insulin degrading enzyme)
- IFIH1 (interferon induced with helicase C domain 1)
- IGF2BP2 (insulin like growth factor 2 mRNA binding protein 2)
- IL2 (interleukin 2)
- IL21 (interleukin 21)
- IL2RA (interleukin 2 receptor subunit alpha)
- INS (insulin)
- JAZF1 (JAZF zinc finger 1)
- KCNJ11 (potassium inwardly rectifying channel subfamily J member 11)
- KCNQ1 (potassium voltage-gated channel subfamily Q member 1)
- NAA25 (N-alpha-acetyltransferase 25, NatB auxiliary subunit)
- NOTCH2 (notch receptor 2)
- PPARG (peroxisome proliferator activated receptor gamma)
- PRKCQ (protein kinase C theta)
- PTPN2 (protein tyrosine phosphatase non-receptor type 2)
- PTPN22 (protein tyrosine phosphatase non-receptor type 22)
- SLC30A8 (solute carrier family 30 member 8)
- TCF7L2 (transcription factor 7 like 2)
- THADA (THADA armadillo repeat containing)
- TSPAN8 (tetraspanin 8)
- WFS1 (wolframin ER transmembrane glycoprotein)

Gene set: type 2 diabetes; reduced prostate cancer risk
disease cluster belonging to disease group metabolic (Genetic Association Database)
